tRNA pseudouridine synthase activity
Drosophila melanogaster, Gene Ontology annotations

Catalysis of the reaction: tRNA uridine = tRNA pseudouridine. Conversion of uridine in a tRNA molecule to pseudouridine by rotation of the C1'-N-1 glycosidic bond of uridine in RNA to a C1'-C5.

Identifier: GO:0106029
Synonyms: transfer ribonucleate pseudouridine synthetase activity; transfer RNA pseudouridine synthetase activity; tRNA-pseudouridine synthase activity; tRNA-uridine isomerase activity; tRNA-uridine uracilmutase activity
Parent terms: is a pseudouridine synthase activity; is a catalytic activity, acting on a tRNA
Child terms with annotated genes: tRNA pseudouridine(38-40) synthase activity (2); tRNA pseudouridine(55) synthase activity (2); tRNA pseudouridine(13) synthase activity (1); tRNA pseudouridine(32) synthase activity (2); tRNA pseudouridine(31) synthase activity (2); mitochondrial tRNA pseudouridine(27/28) synthase activity (1); tRNA pseudouridine(38/39) synthase activity (1)
Aspect: molecular function
Evidence codes: IBA biological aspect of ancestor; IEA electronic annotation; ISS sequence or structural similarity

Genes annotated directly (4):
- CG34140 (uncharacterized protein): enables, IBA
- Pus10 (Pseudouridine synthase 10): enables, ISS
- CG3045 (uncharacterized protein): enables, IBA
- Pus1 (Pseudouridine synthase 1): enables, IBA; IEA

Further genes annotated to more specific terms (4):
RluA-2, Pus7, CG7849, RluA-1
